Intermediate conductance calcium-activated potassium channel activity
Homo sapiens, Harmonizome dataset GO Molecular Function Annotations 2023

Catalysis of the transmembrane transfer of potassium by a channel with a unit conductance of 20 to 85 picoSiemens that opens in response to stimulus by internal calcium ions. Intermediate conductance calcium-activated potassium channels are more sensitive to calcium than are large conductance calcium-activated potassium channels. Transport by a channel involves catalysis of facilitated diffusion of a solute (by an energy-independent process) involving passage through a transmembrane aqueous pore or channel, without evidence for a carrier-mediated mechanism. (Gene Ontology, GO_0022894)

Link: http://amigo.geneontology.org/amigo/term/GO:0022894
Set type: molecular function
Association: gene-molecular function associations from curated gene annotations
Measurement: association by literature curation

Genes (1):
- KCNN4 (potassium calcium-activated channel subfamily N member 4)
